# Protein modification: other

Organism: Caenorhabditis elegans
Source: WormCat

Genes (12):
fic-1 pdi-2 egl-9 H27A22.1 H12D21.10 pdi-3 pghm-1 pinn-1 pdi-1 dph-5 pinn-4 B0035.3
